omega-hydroxyceramide transacylase activity
Macaca mulatta, Gene Ontology annotations

Catalysis of the reaction: an N-(omega-hydroxy-ultra-long chain fatty acyl)-sphingoid base + a (9Z,12Z)-octadecadienoyl-containing triacyl-sn-glycerol = an N-[omega-(9Z,12Z-octadecadienoyloxy)-O-ultra-long chain fatty acyl]-sphingoid base + a diacylglycerol.

Identifier: GO:0106341
Parent terms: is a acyltransferase activity, transferring groups other than amino-acyl groups
Aspect: molecular function
Evidence codes: IEA electronic annotation

Genes annotated directly (1):
- PNPLA1 (patatin like phospholipase domain containing 1): enables, IEA
